# protein K27-linked ubiquitination (GO:0044314)

Organism: Homo sapiens
Source: miEAA, GO Annotations indirect mature

microRNAs (201):
hsa-miR-1197, hsa-miR-1227-3p, hsa-miR-1228-5p, hsa-miR-1233-5p, hsa-miR-1249-5p, hsa-miR-1255a, hsa-miR-1255b-5p, hsa-miR-1271-5p, hsa-miR-1273h-5p, hsa-miR-1288-5p, hsa-miR-1297, hsa-miR-1303, hsa-miR-1321, hsa-miR-136-5p, hsa-miR-140-3p, hsa-miR-149-3p, hsa-miR-149-5p, hsa-miR-16-1-3p, hsa-miR-16-5p, hsa-miR-17-5p, hsa-miR-181a-5p, hsa-miR-181b-5p, hsa-miR-181c-5p, hsa-miR-181d-5p, hsa-miR-182-5p,
hsa-miR-1825, hsa-miR-186-3p, hsa-miR-186-5p, hsa-miR-190a-3p, hsa-miR-192-5p, hsa-miR-193b-5p, hsa-miR-19a-3p, hsa-miR-19b-3p, hsa-miR-20a-3p, hsa-miR-21-5p, hsa-miR-212-5p, hsa-miR-215-5p, hsa-miR-26a-5p, hsa-miR-26b-5p, hsa-miR-27b-5p, hsa-miR-296-3p, hsa-miR-298, hsa-miR-299-3p, hsa-miR-29a-3p, hsa-miR-29a-5p, hsa-miR-29b-3p, hsa-miR-29c-3p, hsa-miR-302c-5p, hsa-miR-30b-3p, hsa-miR-30c-1-3p,
hsa-miR-30c-2-3p, hsa-miR-3122, hsa-miR-3125, hsa-miR-3143, hsa-miR-3157-5p, hsa-miR-3158-5p, hsa-miR-3170, hsa-miR-3179, hsa-miR-3185, hsa-miR-3187-3p, hsa-miR-3190-3p, hsa-miR-32-3p, hsa-miR-3202, hsa-miR-324-5p, hsa-miR-335-5p, hsa-miR-34a-5p, hsa-miR-3529-3p, hsa-miR-3606-3p, hsa-miR-3664-3p, hsa-miR-3689a-3p, hsa-miR-3689b-3p, hsa-miR-3689c, hsa-miR-371b-3p, hsa-miR-376a-5p, hsa-miR-377-5p,
hsa-miR-383-3p, hsa-miR-3913-5p, hsa-miR-3916, hsa-miR-3934-3p, hsa-miR-423-3p, hsa-miR-4257, hsa-miR-4262, hsa-miR-4265, hsa-miR-4283, hsa-miR-4284, hsa-miR-4296, hsa-miR-4313, hsa-miR-4322, hsa-miR-4418, hsa-miR-4435, hsa-miR-4436a, hsa-miR-4437, hsa-miR-4443, hsa-miR-4465, hsa-miR-4468, hsa-miR-448, hsa-miR-450a-1-3p, hsa-miR-4510, hsa-miR-4524a-3p, hsa-miR-4533,
hsa-miR-4642, hsa-miR-4648, hsa-miR-4654, hsa-miR-4691-3p, hsa-miR-4701-5p, hsa-miR-4710, hsa-miR-4728-3p, hsa-miR-4728-5p, hsa-miR-4738-3p, hsa-miR-4739, hsa-miR-4747-5p, hsa-miR-4755-3p, hsa-miR-4756-5p, hsa-miR-4759, hsa-miR-4762-5p, hsa-miR-4768-3p, hsa-miR-4769-5p, hsa-miR-4797-5p, hsa-miR-4803, hsa-miR-483-5p, hsa-miR-484, hsa-miR-486-5p, hsa-miR-498-5p, hsa-miR-5000-3p, hsa-miR-5011-5p,
hsa-miR-505-3p, hsa-miR-509-3-5p, hsa-miR-509-5p, hsa-miR-513a-3p, hsa-miR-513c-3p, hsa-miR-5196-5p, hsa-miR-541-3p, hsa-miR-543, hsa-miR-548at-5p, hsa-miR-548p, hsa-miR-548s, hsa-miR-550b-2-5p, hsa-miR-551b-5p, hsa-miR-5572, hsa-miR-5579-5p, hsa-miR-5590-5p, hsa-miR-569, hsa-miR-5692a, hsa-miR-5694, hsa-miR-5697, hsa-miR-571, hsa-miR-588, hsa-miR-590-5p, hsa-miR-607, hsa-miR-6086,
hsa-miR-6127, hsa-miR-6129, hsa-miR-6130, hsa-miR-6133, hsa-miR-6134, hsa-miR-615-3p, hsa-miR-615-5p, hsa-miR-628-5p, hsa-miR-6513-5p, hsa-miR-6515-5p, hsa-miR-654-5p, hsa-miR-656-5p, hsa-miR-6737-5p, hsa-miR-6757-5p, hsa-miR-6759-5p, hsa-miR-6769a-5p, hsa-miR-6769b-5p, hsa-miR-6778-5p, hsa-miR-6779-5p, hsa-miR-6780a-5p, hsa-miR-6785-5p, hsa-miR-6788-5p, hsa-miR-6796-5p, hsa-miR-6797-5p, hsa-miR-6799-5p,
hsa-miR-6805-5p, hsa-miR-6812-5p, hsa-miR-6819-5p, hsa-miR-6846-5p, hsa-miR-6847-5p, hsa-miR-6848-5p, hsa-miR-6855-5p, hsa-miR-6859-5p, hsa-miR-6875-3p, hsa-miR-6883-5p, hsa-miR-7-5p, hsa-miR-7106-3p, hsa-miR-7106-5p, hsa-miR-758-5p, hsa-miR-7704, hsa-miR-7848-3p, hsa-miR-7854-3p, hsa-miR-7855-5p, hsa-miR-7977, hsa-miR-802, hsa-miR-8075, hsa-miR-887-5p, hsa-miR-892c-5p, hsa-miR-92a-1-5p, hsa-miR-92a-2-5p,
hsa-miR-96-5p
